Organism: Danio rerio
Source: ZFIN single-gene phenotypes, by affected structure or process
Aspect: biological process

Genes whose perturbation gives this phenotype (2):
- disc1 (DISC1 scaffold protein): (disrupted) WT + MO1-disc1 + MO4-tp53 ZDB-PUB-081114-9; (disrupted) WT + MO1-disc1 ZDB-PUB-081114-9
- nrg1 (neuregulin 1): (disrupted) WT + MO1-nrg1 ZDB-PUB-081114-9

Further genes annotated to more specific terms (2):
fzd8a nkx2.2a

Phenotype: oligodendrocyte cell fate specification
The process in which a cell becomes capable of differentiating autonomously into an oligodendrocyte in an environment that is neutral with respect to the developmental pathway. Upon specification, the cell fate can be reversed.
Identifier: GO:0021778
Parent terms: is a glial cell fate specification; part of oligodendrocyte cell fate commitment
Child terms with annotated genes: spinal cord oligodendrocyte cell fate specification (2)
